Organism: Danio rerio
Source: FishEnrichr library WikiPathways 2018
Set type: genes taking part in a curated pathway

Genes (26):
map2k2a, mbpb, raf1a, mapk3, map3k1, map3k3, araf, sipa1, mapk14a, map2k1, elk1, jun, map3k2, braf, map3k12, map2k7, nras, hrasa, mapk1, mapk12b, plcb3, map2k4a, rras, mapk10, map2k6,
rasa3

Gene set: MAPK Cascade WP1343
